Organism: Homo sapiens
Source: ChEA3 tissue library, circulatory
Content: genes co-expressed with the factor in samples of this tissue

Co-expressed genes (300):
ZSCAN2, ZSWIM3, HTRA2, TRIM68, NARF, ZBTB39, GBGT1, MDFI, TIGD5, ZSCAN16, LYL1, ZKSCAN4, TAMALIN, CBX2, RGL2, BCR, DEAF1, EPHB4, SNN, FBLIM1, MPST, SIPA1, TOP3B, RBM15B, PARVB,
ETNK2, HIP1R, GFOD2, CRIP2, TLE2, ZNF74, INPP5D, SHROOM2, WSCD1, RGS3, RNASEH2C, ZNF581, FRAT1, BBC3, ABI3, EPHB2, FBXL19, CERK, MAP3K3, ATRIP, TRAF7, GRAP, PPP1R16B, FES, ZFTA,
SLC45A3, KIF26A, ACVRL1, FRAT2, PRRG2, ZNRF1, RASIP1, FAM43A, NUDT14, TEAD2, HOXA6, SH3TC1, BCAR1, DIPK1B, CMTM8, CDH5, CASTOR1, ARVCF, TSPAN15, PRKCH, ZNF792, TAOK2, TLE1, KANK3, HOXA11,
RAB40C, FNDC11, CASTOR2, NOA1, ZNF496, SPSB3, TRIM65, PRKAR1B, YJU2B, HYAL2, CDK5R1, THEM6, VPS51, TDRD10, MMRN2, IL17D, NAIF1, RPS19, RASL10A, TRIM27, RP11-544M22.13, HOXD3, TIE1, ABCD4, NRG3,
ICAM2, ZNF282, C20orf204, BTBD6, UBTD1, OPRL1, MAP3K11, FAM32A, USF1, ADAM15, CCNJL, MFNG, GPAA1P2, TAL1, RGS12, PPM1F, NECAP2, ZFYVE19, NELFA, DDAH2, FAM53C, ZNF646, MAPK12, KIF9, TRIM47,
SSBP4, ME3, MAP4K2, GUCD1, SCARF1, RAB3D, FAM124B, SLC44A4, RPUSD4, PURG, BRPF1, STK25, EHD4, REPIN1, PLCG1, B3GNT8, ZNF324, MMS19, RNF40, SHC2, OSBPL7, ZBED1, MAGED2, ZNF205, ATXN7L3B,
EFNA4, ZNF174, TBC1D16, TECPR1, CARD10, ZNF576, RFXANK, FLNB, NINL, RFX5, NUDT16L1, SH2D3C, BRD1, EDC4, RNF216, CABLES1, NANOS3, E2F4, ECSIT, ZNF232, LIMD2, FGD5, WRNIP1, ARAP3, KDM1A,
DCHS1, NOXA1, TBC1D22A, RBM10, TSPYL3, INKA1, HOXB7, GNGT2, EIF2D, HYI, GALK1, RHPN1, INPP5K, SIGIRR, TMEM37, EGFL7, FHOD1, PROCR, ZNF521, BMP6, FAAP100, CCDC88C, TXNRD2, TIPE1, MTA1,
PYCARD, CDC42EP5, TMEM91, CLEC14A, CYTH2, ARRB1, TMEM255B, ORAI2, PWWP2B, ARID5A, IDH2, SEMA6B, PTTG1IP, SIVA1, KLHDC8B, PLD2, FRMD4B, ZNF358, PACS2, MYCL, PIAS4, F11R, RPL7A, ATXN7L3, DDB2,
STAP2, GNAI2, POLG, RABEP2, NNAT, EEF2, PPP1R37, FLII, NOS3, CARD11, TNIP2, PKN1, CADM4, COL18A1, RHOB, MOV10L1, IP6K1, PIM3, NFATC1, ORAI1, C1QTNF5, ECSCR, BCL6B, EFNA2, GALE,
ZNF79, PLEKHO1, SRRM3, MYL6B, ZBTB17, MEX3D, RPL19, FAM89B, TCF3, CPSF1, MEX3A, MARCHF2, SMARCD2, HIC2, MUS81, RNF166, KCTD15, PATZ1, ADORA2A, SCAND1, NXN, NT5C3B, SEMA6C, RXRA, CLP1,
SHF, TST, VILL, CDH24, CCM2L, RALGDS, NISCH, PLEKHG5, THSD1, LRRC24, PHETA2, UNC45A, SDCBP2, FSCN1, HSF1, THAP11, ABHD6, PLPP4, DAB2IP, PPP1R26, TMEM25, BOK, APH1A, NICOL1, DGKZ

Transcription factor: ZNF48 (zinc finger protein 48)
